# extracellular matrix

Organism: Xenopus laevis
Source: Gene Ontology annotations
Aspect: cellular component
Evidence codes: IDA direct assay; IEA electronic annotation; ISS sequence or structural similarity

A structure lying external to one or more cells, which provides structural support, biochemical or biomechanical cues for cells or tissues.

Genes annotated directly (5):
- thbs4.L (thrombospondin 4 L homeolog): located in, ISS
- thbs1.S (thrombospondin 1 S homeolog): located in, ISS
- wnt8a.L (Wnt family member 8A L homeolog): located in, IDA PMID:19906850
- wnt11b.L (wingless-type MMTV integration site family, member 11B L homeolog): located in, IDA PMID:19906850
- ndnf.L (neuron-derived neurotrophic factor L homeolog): located in, ISS

Genes annotated directly: located in, IEA (70):
- adamts1.L (ADAM metallopeptidase with thrombospondin type 1 motif 1 L homeolog)
- adamts1.S (ADAM metallopeptidase with thrombospondin type 1 motif 1 S homeolog)
- adamts15.L (ADAM metallopeptidase with thrombospondin type 1 motif 15 L homeolog)
- adamts15.S (ADAM metallopeptidase with thrombospondin type 1 motif 15 S homeolog)
- adamts5.L (ADAM metallopeptidase with thrombospondin type 1 motif 5 L homeolog)
- adamts5.S (ADAM metallopeptidase with thrombospondin type 1 motif 5 S homeolog)
- adamts8.L (ADAM metallopeptidase with thrombospondin type 1 motif 8 L homeolog)
- amelx.L (amelogenin X-linked L homeolog)
- amelx.S (amelogenin X-linked S homeolog)
- chadl.L (chondroadherin like L homeolog)
- coch.L (cochlin L homeolog)
- col6a1.L (collagen, type VI, alpha 1 L homeolog)
- col6a1.S (collagen, type VI, alpha 1 S homeolog)
- col6a2.L (collagen, type VI, alpha 2 L homeolog)
- col6a2.S (collagen, type VI, alpha 2 S homeolog)
- efemp1.L (EGF containing fibulin extracellular matrix protein 1 L homeolog)
- efemp1.S (EGF containing fibulin extracellular matrix protein 1 S homeolog)
- efemp2.L (EGF containing fibulin extracellular matrix protein 2 L homeolog)
- eln1.L (tropoelastin 1 L homeolog)
- fbln5.S (fibulin 5 S homeolog)
- gpc1.L (glypican 1 L homeolog)
- gpc1.S (glypican 1 S homeolog)
- gpc3.L (glypican 3 L homeolog)
- gpc3.S (glypican 3 S homeolog)
- gpc4.L (glypican 4 L homeolog)
- gpc4.S (glypican 4 S homeolog)
- gpc5.L (glypican 5 L homeolog)
- gpc5.S (glypican 5 S homeolog)
- gpc6.S (glypican 6 S homeolog)
- ltbp1.L (latent transforming growth factor beta binding protein 1 L homeolog)
- ltbp1.S (latent transforming growth factor beta binding protein 1 S homeolog)
- ltbp4.L (latent transforming growth factor beta binding protein 4 L homeolog)
- mgp.L (matrix Gla protein L homeolog)
- mgp.S (matrix Gla protein S homeolog)
- mmp1.L (matrix metallopeptidase 1 L homeolog)
- mmp1.S (matrix metallopeptidase 1 S homeolog)
- mmp11.L (matrix metallopeptidase 11 L homeolog)
- mmp11.S (matrix metallopeptidase 11 S homeolog)
- mmp13.S (matrix metallopeptidase 13 S homeolog)
- mmp13l.L (matrix metallopeptidase 13 (collagenase 3) like L homeolog)
- mmp13l.S (matrix metallopeptidase 13 (collagenase 3) like S homeolog)
- mmp14.L (matrix metallopeptidase 14 L homeolog)
- mmp15.S (matrix metallopeptidase 15 S homeolog)
- mmp16.L (matrix metallopeptidase 16 L homeolog)
- mmp16.S (matrix metallopeptidase 16 S homeolog)
- mmp17.L (matrix metallopeptidase 17 L homeolog)
- mmp17.S (matrix metallopeptidase 17 S homeolog)
- mmp19.L (matrix metallopeptidase 19 L homeolog)
- mmp2.S (matrix metallopeptidase 2 S homeolog)
- mmp20.L (matrix metallopeptidase 20 L homeolog)
- mmp21.L (matrix metallopeptidase 21 L homeolog)
- mmp23b.L (matrix metallopeptidase 23B L homeolog)
- mmp23b.S (matrix metallopeptidase 23B S homeolog)
- mmp28.L (matrix metallopeptidase 28 L homeolog)
- mmp28.S (matrix metallopeptidase 28 S homeolog)
- mmp3.L (matrix metallopeptidase 3 L homeolog)
- mmp7.L (matrix metallopeptidase 7 L homeolog)
- mmp8.L (matrix metallopeptidase 8 L homeolog)
- mmp8.S (matrix metallopeptidase 8 S homeolog)
- mmp9.2.L (matrix metallopeptidase 9 gene 2 L homeolog)
- mmp9.2.S (matrix metallopeptidase 9 gene 2 S homeolog)
- mmp9.S (matrix metallopeptidase 9 gene 1 S homeolog)
- pxdn.L (peroxidasin L homeolog)
- pxdn.S (peroxidasin S homeolog)
- spon1.L (spondin 1, extracellular matrix protein L homeolog)
- spon1.S (spondin 1, extracellular matrix protein S homeolog)
- spon2.L (spondin 2, extracellular matrix protein L homeolog)
- spon2.S (spondin 2, extracellular matrix protein S homeolog)
- vit.L (vitrin L homeolog)
- vit.S (vitrin S homeolog)

Further genes annotated to more specific terms (54):
- agrn.S (agrin S homeolog)
- anxa1.2.L (annexin A1 gene 2 L homeolog)
- anxa1.2.S (annexin A1 gene 2 S homeolog)
- anxa1.3.S (annexin A1 gene 3 S homeolog)
- anxa1.L (annexin A1 gene 1 L homeolog)
- anxa1.S (annexin A1 gene 1 S homeolog)
- anxa2.L (annexin A2 L homeolog)
- anxa2.S (annexin A2 S homeolog)
- col12a1.L (collagen, type XII, alpha 1 L homeolog)
- col18a1.L (collagen type XVIII alpha 1 L homeolog)
- col18a1.S (collagen type XVIII alpha 1 S homeolog)
- col4a1.L (collagen, type IV, alpha 1 L homeolog)
- col4a2.L (collagen, type IV, alpha 2 L homeolog)
- col4a2.S (collagen, type IV, alpha 2 S homeolog)
- col4a5.L (collagen, type IV, alpha 5 L homeolog)
- col4a5.S (collagen, type IV, alpha 5 S homeolog)
- col4a6.L (collagen, type IV, alpha 6 L homeolog)
- col4a6.S (collagen, type IV, alpha 6 S homeolog)
- egfl6.S (EGF-like-domain, multiple 6 S homeolog)
- fbn1.L (fibrillin 1 L homeolog)
- fbn1.S (fibrillin 1 S homeolog)
- fbn2.L (fibrillin 2 (congenital contractural arachnodactyly) L homeolog)
- fbn3.L (fibrillin 3 L homeolog)
- frem1.L (FRAS1 related extracellular matrix 1 L homeolog)
- hspg2.L (heparan sulfate proteoglycan 2 L homeolog)
- lama4.L (laminin subunit alpha 4 L homeolog)
- lama5.L (laminin subunit alpha 5 L homeolog)
- lamb1.L (laminin subunit beta 1 L homeolog)
- lamb1.S (laminin subunit beta 1 S homeolog)
- lamb2.L (laminin subunit beta 2 L homeolog)
- lamb2.S (laminin subunit beta 2 S homeolog)
- lamb4.L (laminin subunit beta 4 L homeolog)
- lamc1.L (laminin subunit gamma 1 L homeolog)
- lamc1.S (laminin subunit gamma 1 S homeolog)
- lamc2.L (laminin subunit gamma 2 L homeolog)
- loxl2.L (lysyl oxidase like 2 L homeolog)
- loxl2.S (lysyl oxidase like 2 S homeolog)
- mfap2.L (microfibril associated protein 2 L homeolog)
- mfap2.S (microfibril associated protein 2 S homeolog)
- nid1.L (nidogen 1 L homeolog)
- nid1.S (nidogen 1 S homeolog)
- nid2.L (nidogen 2 L homeolog)
- nid2.S (nidogen 2 S homeolog)
- rbp3.L (retinol binding protein 3 L homeolog)
- sparc.L (secreted protein, acidic, cysteine-rich (osteonectin) L homeolog)
- sparc.S (secreted protein, acidic, cysteine-rich (osteonectin) S homeolog)
- vcan.L (versican L homeolog)
- vwa1.L (von Willebrand factor A domain containing 1 L homeolog)
- vwa1.S (von Willebrand factor A domain containing 1 S homeolog)
- XB5969698.L (provisional ortholog of laminin subunit beta 4 L homeolog)
- XB5969698.S (provisional ortholog of laminin subunit beta 4 S homeolog)
- zp2.L (zzona pellucida glycoprotein 2 L homeolog)
- zp4.L (zona pellucida glycoprotein 4 L homeolog)
- zp4.S (zona pellucida glycoprotein 4 S homeolog)

Identifier: GO:0031012
Synonyms: proteinaceous extracellular matrix
Parent terms: is a external encapsulating structure
Child terms with annotated genes: basement membrane (42); interstitial matrix (7); specialized extracellular matrix (5)
